Organism: Mus musculus
Source: Enrichr library MGI Mammalian Phenotype Level 4 2024
Set type: genes associated with a phenotype
Resource: http://www.informatics.jax.org/

Genes (18):
Foxj1, Prokr2, Vax1, Tdo2, Fezf1, Casp3, Or10a4, Pten, Or8a1, Plxnb2, Tbr1, Cdk5, Cdk5r1, Tfap2e, Dlx2, Wdr11, Ccdc88a, Or51e2

Set: Abnormal Olfactory Bulb Development MP:0002739
